Term: glutamate formiminotransferase deficiency
Species: Homo sapiens
Database: DISEASES (Jensen lab), knowledge channel; confidence from 1 to 5
Description: A vitamin metabolic disorder characterized by elevated formiminoglutamate in urine and plasma and variable intellectual, developmental, and hematological phenotypes that has material basis in homozygous or compound heterozygous mutation in the FTCD gene on chromosome 21q22.3.
Identifier: DOID:0111679
Synonyms: Arakawa syndrome 1; FIGLUria; FIGLU-Uria; formiminoglutamic acidemia; formiminoglutamic aciduria; formiminoglutamicaciduria (FIGLU-uria)
Parent terms: is a vitamin metabolic disorder; is a autosomal recessive disease

Genes annotated directly (1):
- FTCD (formimidoyltransferase cyclodeaminase): confidence 5, MedlinePlus
